Organism: Drosophila melanogaster
Source: Alliance of Genome Resources curated wild-type expression
Further genes annotated only to more specific terms: 1981

Genes expressed here (24):
- bap (bagpipe): (embryonic stage 13, in situ reporter) PMID:11691840; (embryonic stage 12, in situ reporter) PMID:11691840; 8 more
- Cat (Catalase): (adult stage, immunohistochemistry) PMID:15101064; (pharate adult stage P12(ii), immunohistochemistry) PMID:15101064; 41 more
- Adh (Alcohol dehydrogenase): (adult stage, protein expression) PMID:1756967; (larval stage, protein expression) PMID:1756967
- Sox14 (Sox box protein 14): (prepupal stage P1, immunohistochemistry) PMID:20803583
- Ubx (Ultrabithorax): (embryonic stage, in situ reporter) PMID:9118221
- bwa (brain washing): (adult stage, RT-PCR) PMID:20112046
- His2Av (Histone H2A variant): (embryonic stage 14, RNA in situ) PMID:11884612
- His3: (embryonic stage 14, RNA in situ) PMID:15355790
- Mip (Myoinhibiting peptide precursor): (adult stage, immunohistochemistry) PMID:18972134
- scu (scully): (third instar larval stage, northern) PMID:9585418
- Amy-d (Amylase distal): (adult stage, protein expression) PMID:1374789
- bin (biniou): (embryonic stage 16, immunohistochemistry) PMID:11691840
- cpo (couch potato): (embryonic stage, immunohistochemistry) PMID:1427076
- Itgbn (Integrin betanu subunit): (embryonic stage, immunohistochemistry) PMID:8076521; (embryonic stage, northern) PMID:8076521
- His2B: (embryonic stage 14, RNA in situ) PMID:11884612; (embryonic stage 14, RNA in situ) PMID:15355790
- mys (myospheroid): (adult stage, immunohistochemistry) PMID:23410794
- AstC (Allatostatin C): (adult stage, immunohistochemistry) PMID:18972134
- nop5 (nop5): (embryonic stage 13, transcript expression) PMID:10640717; (embryonic stage 12, RNA in situ) PMID:10640717
- lab (labial): (embryonic stage, protein expression) PMID:1973634; (embryonic stage 12, immunohistochemistry) PMID:12163411
- Amy-p (Amylase proximal): (adult stage, protein expression) PMID:1374789
- Eip93F (Ecdysone-induced protein 93F): (pupal stage P6, immunohistochemistry) PMID:22308414
- scb (scab): (adult stage, immunohistochemistry) PMID:23410794
- Galphao (G protein alpha subunit o): (embryonic stage 13, in situ reporter) PMID:11691840
- Ilp4 (Insulin-like peptide 4): (embryonic stage 14, RNA in situ) PMID:15304339; (embryonic stage 13, RNA in situ) PMID:15304339; 2 more

Structure: midgut
The part of the alimentary canal extending posteriorly from the proventriculus to close to the point where the Malpighian tubes are attached and where the hindgut starts. It is predominantly derived from the endoderm and it is lined by the peritrophic membrane.
Identifier: FBbt:00005383
Synonyms: ventriculus
Parent terms: is a multi-tissue structure; is a gut section
Child terms with annotated genes: embryonic/larval midgut (1939); adult midgut (146); peritrophic membrane (1); middle midgut (89); midgut epithelium (191); midgut muscle cell (8)
